Gene set: PMC2832691__F3
Species: Homo sapiens
Database: Harmonizome dataset PFOCR Pathway Figure Associations 2024
Description: Binding of Herpes Simplex Virus Type-1 Virions Leads to the Induction of Intracellular Signalling in the Absence of Virus Entry (Pathway Figure Optical Character Recognition, )
Study: PMC2832691
Link: https://pfocr.wikipathways.org/figures/PMC2832691__F3.html
Set type: pathway
Association: protein-pathway associations extracted from figures in published literature
Measurement: association by literature curation

Genes (10):
BIRC3, IRF3, IRF7, MMP10, MMP7, MYC, NFKB1, REL, RELA, SRC
